Gene set: NABP1
Species: Homo sapiens
Database: Harmonizome dataset Hub Proteins Protein-Protein Interactions
Description: nucleic acid binding protein 1. Single-stranded DNA (ssDNA)-binding proteins, such as OBFC2A, are ubiquitous and essential for a variety of DNA metabolic processes, including replication, recombination, and detection and repair of damage (Richard et al., 2008 [PubMed 18449195]).[supplied by OMIM, Jun 2008] (NCBI Entrez Gene Database, 64859)
Link: http://www.ncbi.nlm.nih.gov/gene/64859
Set type: hub protein
Association: protein-hub protein associations from aggregated protein-protein interaction data
Measurement: association by data aggregation

Genes (479):
HAT1, DNAJB1, FIG4, PRPF3, TPSAB1, BMS1, ACSL5, NR4A2, MRT4, NGDN, RAD50, OLA1, SRP72, UBA1, FOSL2, NRG2, RFC4, MCM3, CDC123, ELAC2, NOL6, ABCC8, XPR1, SETD2, SRRM2,
DHX15, ATR, PYCR1, PMS1, RPA1, MRPL17, BDP1, DIAPH3, PTPN13, SIN3A, FAR1, POLR3D, PRODH2, SF3B1, DDI2, PRPF8, ITPR1, RAB1A, DSN1, USP18, UBE4B, LAP3, AAT2, LPIN3, MMP3,
ATG5, ANAPC11, TBL3, RNASE1, SUB1, MSH3, RPL7AP7, EXOC6, HTN3, PGK1, CTR9, ARF4, ENO2, RGP1, RIF1, ACVRL1, SKP1, SAI1, EXOSC1, ACTR8, SKIC2, EXOC3, RPN1, GBP2, ORM1,
TFIP11, MNX1, COG1, CDC37, USO1, MSI1, VPS35, TRIM21, SYT1, GLI2, UBA2, MORF4, PLCG1, POU3F3, WDR46, DPH7, REXO2, CCA1, SRP54, RPL18A, CD1A, CBFB, MCM4, AASDHPPT, RPTOR,
EGLN2, ANK1, TAF2, SLC44A1, SAXO6, VPS11, NUP133, SNX1, SSTR2, MEF2A, PTK2, RBPJ, NRG1, MAF1, SMARCC1, COG4, MSS51, UTP20, SCARF2, SF3A1, EXOC1, ADH7, GEMIN7, DDX39A, VPS18,
CHL1, GPDS1, CCZ1, XAB2, GUF1, SLC15A3, TRMT112, CCT3, TOM1, HHATL, SLC29A3, PSMG2, MNS1, VPS4A, UBE2I, JAG2, SLC45A2, KLK8, DET1, ELF1, ROM1, PDX1, AQP9, PITX2, DNA2,
TIMM44, EXOC2, PPP4R3B, EFL1, EAF1, HAS1, ISYNA1, TRAPPC9, TAF5, WIPI1, CDC5L, UTP4, PUM3, ERN1, BYSL, SLC6A3, ATP6V1C1, SEM1, GPR65, COG7, HSD11B2, UTP18, ACO2, SURF4, WDR12,
FPR3, ABCF1, DENND2B, MDH1, CDC34, TOP2A, CELA1, ZNF282, STK25, NR0B2, RPL37A, COP1, INO80B, PRRC2A, ANAPC4, SYVN1, IL2RG, HPSE, HEATR1, MLH3, SNRPC, THA1P, TPP1, EIF2AK4, DNM1,
NCOA1, RPL5, DKC1, SLX4, SULT1A1, RPL23A, VANGL1, TYW1, GCN1, SUPT16H, SNRNP200, NIT1, WDR43, STK24, VPS41, ATG7, TPM2, SUPT5H, USP6, REV3L, PPIP5K1, UBE2H, NDC80, PSMD3, BTAF1,
ISCA2, LRG1, MRPL9, COQ5, MRPL50, CNOT1, SUPT6H, NAP1L3, RNF20, RRP12, EFNB1, PPR1, PSMD13, UBE2G2, CHD1, MAP2K2, SPSB1, PSMD9, DPH3, RAD51, MSH4, DUS3L, FBXW7, KRIT1, PCM1,
MRPL35, MSMO1, DHX16, KHDRBS3, WDHD1, PWP2, NUF2, PWP1, RABAC1, SWT1, SENP3, NUP188, TAFAZZIN, NFATC2IP, SF3A3, CACNA1A, NAT1, STIP1, SMC4, RGS2, TAF9, SMC5, MON2, ART5, ARMC8,
USP39, ATP6V1B1, ISY1, EIF3A, RFX1, PRPF19, ENO1, TOMM40, CCR4, VPS54, MAP2K1, EXOSC7, NAB2, RBFOX2, DIS3, GSX1, EMC8, ELP1, FAU, ST8SIA4, RPLP1, RAD9A, TRPC5, POLR1H, DPH1,
PIF1, POLH, RGL2, SPAG9, OSGEP, VPS52, NLRP12, PSPC1, SHC1, RSF1, STX5, MCM10, NOP56, MUS81, ANKLE1, PANX1, SLC5A5, RPF2, MRPL58, SUPT20H, EXOSC6, SMYD5, NHP2, CA6, SNF8,
NIPBL, MTG1, RFC2, PFDN1, ECPAS, MTREX, CYLD, EXOSC3, AHSA1, CYP19A1, USP7, HIRA, MRPL10, CPA1, URB2, NAA25, ABCC3, DIP2A, PLP1, CNA1, RET, OGFOD1, CFDP1, RPL3, EXOC7,
FEN1, PTBP3, CNDP2, SLC1A2, FMO1, CLPB, RPS7, UBR1, ITC1, ITGAM, GRWD1, IRF6, VTA1, PIGN, RBM22, EDC3, FPR2, FOSL1, MCM2, NTHL1, RYBP, RPL7A, AATF, ORC5, MRPL3,
SMC1A, UTP6, MRPL40, TBCE, NSMCE3, PSMD4, MED14, VPS8, NOP58, PAN2, ARF3, DHODH, KDELR1, RO60, SPATA32, EXOSC2, BNIP1, LSP1, CWC22, EXOSC5, NAA10, UGP2, SFI1, EPHA3, TOP1,
REG1A, SNX4, RAD21, IGBP1, ECM2, PIKFYVE, BUB1B, PDCD11, EXOSC10, OSGEPL1, MSH6, SCN4A, MED4, NOB1, SPTLC2, COA3, TP53RK, ATG13, SLU7, SMC2, ALB, SPP1, PEX14, TUBGCP3, GSC2,
RPH3AL, AMN1, PUS1, TADA1, PSMD14, NCR1, DPH5, GLO1, RAP1GDS1, CIAPIN1, TAF13, MTG2, TRUB1, CBR1, RAD54B, MRPL24, SEPHS1, SKIC3, NXF1, TAF4, SMAD1, RPL13, MNAT1, ANAPC1, TRAPPC4,
PLEKHB1, PTCH2, POLR2I, DHX8, KRI1, EFEMP2, RAD1, DHX38, ORC4, SLC29A1, LSM12, DCPS, DNAJC2, CKS1B, MAU2, CYTH1, PDSS1, XPO1, TRAPPC1, CHCHD4, POLR2B, HIP1, PPT1, TCIRG1, PEX5,
KIN, ATPAF1, CIB3, ESF1
